microRNA set: C030037D09Rik
Species: Mus musculus
Database: miEAA, NPInter mature

microRNAs (33):
mmu-miR-449b, mmu-miR-16-5p, mmu-miR-107-3p, mmu-miR-7003-5p, mmu-miR-195a-5p, mmu-miR-31-5p, mmu-miR-15a-5p, mmu-miR-335-5p, mmu-miR-6353, mmu-miR-129-2-3p, mmu-miR-497a-5p, mmu-miR-196a-5p, mmu-miR-200a-3p, mmu-miR-1907, mmu-miR-449a-5p, mmu-miR-143-3p, mmu-miR-503-5p, mmu-miR-96-5p, mmu-miR-449c-5p, mmu-miR-665-3p, mmu-miR-34c-5p, mmu-miR-141-3p, mmu-miR-5624-3p, mmu-miR-322-5p, mmu-miR-182-5p,
mmu-miR-15b-5p, mmu-miR-103-3p, mmu-miR-338-3p, mmu-miR-6419, mmu-miR-34b-5p, mmu-miR-6342, mmu-miR-491-5p, mmu-miR-351-5p
